Organism: Homo sapiens
Source: Rat Genome Database disease ontology annotations
Evidence codes: IAGP association of genotype and phenotype

Genes annotated directly (1):
- PRNP (prion protein (Kanno blood group)): IAGP from ClinVar PMID:10581230

Further genes annotated to more specific terms (3):
GRN, MAPT, TBK1

Disease: primary progressive aphasia
A frontotemporal dementia that characterized by the progressive onset of language impairments, and gradual deterioration of these abilities over time, associated with atrophy of the language network of the brain, including frontal, temporal, and parietal regions of the left hemisphere. It is caused by a loss of tissue (atrophy) in the area of the brain that is responsible for producing language.
Identifier: DOID:0081388
Synonyms: Mesulam's syndrome; Mesulam Syndrome; Primary Progressive Aphasias
Parent terms: is a aphasia; is a frontotemporal dementia
Child terms with annotated genes: progressive non-fluent aphasia (1); semantic dementia (2)
